LINC00575
Homo sapiens, Enrichr library lncHUB lncRNA Co-Expression

Set type: genes whose expression correlates most with the named gene across public RNA-seq samples
Resource: https://amp.pharm.mssm.edu/lnchub/

Genes (100):
- AANAT (aralkylamine N-acetyltransferase)
- AIPL1 (AIP like 1 HSP90 co-chaperone)
- APBA2 (amyloid beta precursor protein binding family A member 2)
- APC2 (APC regulator of Wnt signaling pathway 2)
- ARR3 (arrestin 3)
- ATAT1 (alpha tubulin acetyltransferase 1)
- CABP5 (calcium binding protein 5)
- CACNA1F (calcium voltage-gated channel subunit alpha1 F)
- CACNG7 (calcium voltage-gated channel auxiliary subunit gamma 7)
- CCKBR (cholecystokinin B receptor)
- CPLX4 (complexin 4)
- CRB1 (crumbs cell polarity complex component 1)
- CRX (cone-rod homeobox)
- DCLK2 (doublecortin like kinase 2)
- DPYSL4 (dihydropyrimidinase like 4)
- DSCAM (DS cell adhesion molecule)
- DSCAML1 (DS cell adhesion molecule like 1)
- FAM181B (family with sequence similarity 181 member B)
- FXYD6 (FXYD domain containing ion transport regulator 6)
- GNAT1 (G protein subunit alpha transducin 1)
- GNB3 (G protein subunit beta 3)
- GPR179 (G protein-coupled receptor 179)
- GRIA3 (glutamate ionotropic receptor AMPA type subunit 3)
- GRIK4 (glutamate ionotropic receptor kainate type subunit 4)
- GRK1 (G protein-coupled receptor kinase 1)
- GRM6 (glutamate metabotropic receptor 6)
- GUCA1A (guanylate cyclase activator 1A)
- GUCA1B (guanylate cyclase activator 1B)
- IMPG1 (interphotoreceptor matrix proteoglycan 1)
- KCNV2 (potassium voltage-gated channel modifier subfamily V member 2)
- LACTBL1 (lactamase beta like 1)
- LRIT1 (leucine rich repeat, Ig-like and transmembrane domains 1)
- LRIT2 (leucine rich repeat, Ig-like and transmembrane domains 2)
- MIR9-1HG (MIR9-1 host gene)
- MPP4 (MAGUK p55 scaffold protein 4)
- MTSS2 (MTSS I-BAR domain containing 2)
- NCAM1 (neural cell adhesion molecule 1)
- NKAIN4 (sodium/potassium transporting ATPase interacting 4)
- NLGN2 (neuroligin 2)
- NPVF (neuropeptide VF precursor)
- NR2E3 (nuclear receptor subfamily 2 group E member 3)
- NRL (neural retina leucine zipper)
- NXNL1 (nucleoredoxin like 1)
- OLIG1 (oligodendrocyte transcription factor 1)
- OLIG2 (oligodendrocyte transcription factor 2)
- OPN1LW (opsin 1, long wave sensitive)
- OPN1MW (opsin 1, medium wave sensitive)
- OPN1MW2 (opsin 1, medium wave sensitive 2)
- OPN1MW3 (opsin 1, medium wave sensitive 3)
- OTX2 (orthodenticle homeobox 2)
- PCARE (photoreceptor cilium actin regulator)
- PCBP4 (poly(rC) binding protein 4)
- PCDHGA1 (protocadherin gamma subfamily A, 1)
- PCDHGA10 (protocadherin gamma subfamily A, 10)
- PCDHGA11 (protocadherin gamma subfamily A, 11)
- PCDHGA12 (protocadherin gamma subfamily A, 12)
- PCDHGA2 (protocadherin gamma subfamily A, 2)
- PCDHGA3 (protocadherin gamma subfamily A, 3)
- PCDHGA4 (protocadherin gamma subfamily A, 4)
- PCDHGA5 (protocadherin gamma subfamily A, 5)
- PCDHGA6 (protocadherin gamma subfamily A, 6)
- PCDHGA7 (protocadherin gamma subfamily A, 7)
- PCDHGA8 (protocadherin gamma subfamily A, 8)
- PCDHGA9 (protocadherin gamma subfamily A, 9)
- PCDHGB1 (protocadherin gamma subfamily B, 1)
- PCDHGB2 (protocadherin gamma subfamily B, 2)
- PCDHGB3 (protocadherin gamma subfamily B, 3)
- PCDHGB4 (protocadherin gamma subfamily B, 4)
- PCDHGB5 (protocadherin gamma subfamily B, 5)
- PCDHGB6 (protocadherin gamma subfamily B, 6)
- PCDHGB7 (protocadherin gamma subfamily B, 7)
- PCDHGC3 (protocadherin gamma subfamily C, 3)
- PCDHGC4 (protocadherin gamma subfamily C, 4)
- PCDHGC5 (protocadherin gamma subfamily C, 5)
- PDC (phosducin)
- PDE6A (phosphodiesterase 6A)
- PDE6G (phosphodiesterase 6G)
- PDE6H (phosphodiesterase 6H)
- PPEF2 (protein phosphatase with EF-hand domain 2)
- PPP2R2B (protein phosphatase 2 regulatory subunit Bbeta)
- PRPH2 (peripherin 2)
- RAX (retina and anterior neural fold homeobox)
- RAX2 (retina and anterior neural fold homeobox 2)
- RBP3 (retinol binding protein 3)
- RCVRN (recoverin)
- RFTN2 (raftlin family member 2)
- RHO (rhodopsin)
- ROM1 (retinal outer segment membrane protein 1)
- RP1L1 (RP1 like 1)
- RRH (retinal pigment epithelium-derived rhodopsin homolog)
- RS1 (retinoschisin 1)
- SAG (S-antigen visual arrestin)
- SAMD7 (sterile alpha motif domain containing 7)
- SCD5 (stearoyl-CoA desaturase 5)
- SHISA7 (shisa family member 7)
- SOX8 (SRY-box transcription factor 8)
- TMEM239 (transmembrane protein 239)
- TULP1 (TUB like protein 1)
- UNC119 (unc-119 lipid binding chaperone)
- VSX2 (visual system homeobox 2)
